Organism: Homo sapiens
Source: Enrichr library ARCHS4 TFs Coexp
Set type: genes whose expression correlates most with the named gene across public RNA-seq samples
Resource: http://amp.pharm.mssm.edu/archs4

Genes (299):
AARS1, ABCB10P4, ABL1, ACIN1, ACTN4, ADAMTS14, ADAMTSL4, AK2, AKAP8L, AKT1, AKT1S1, ALDH1A2, ANAPC2, ANKRD52, ANP32B, AP2B1, AP2M1, APH1A, ARFGAP1, ARHGDIA, ASXL1, ATAD3A, ATN1, ATP13A1, ATXN2L,
ATXN7L3, AXIN1, BAG6, BAZ2A, BCL9L, BLTP2, BOP1, BSG, BTBD2, CAD, CALR, CAPNS1, CARM1, CCAR2, CDC37, CDK16, CENPB, CHD3, CHERP, CHTF8, CIC, CLASRP, CLCN7, CLPTM1, CLUH,
CNOT3, CPSF1, CPSF7, CRTAP, CTDNEP1, DAZAP1, DCAF15, DDX54, DHX38, DIAPH1, DLST, DNM2, DUS1L, DVL1, DVL3, EDC4, EEF2, EIF2AK1, EIF3B, EIF3C, EIF3G, EIF4G1, EIF4H, ELK1, EMD,
ENTR1, ERF, FAM168B, FAM178B, FASTK, FBRS, FBRSL1, FBXL19, FGFRL1, FLII, FOXM1, FUS, FZR1, GALNT2, GANAB, GATAD2A, GBF1, GCN1, GIT1, GLYR1, GNB1, GNB2, GRINA, GSK3A, HCFC1,
HDGF, HIRA, HK1, HNRNPL, HNRNPUL1, HNRNPUL2, HNRNPUL2-BSCL2, HSF1, ICAM5, ILF3, INCENP, INF2, INO80E, INPPL1, INTS1, IPO4, IRAK1, IRF2BP1, KAT2A, KCNH2, KDM5C, KHSRP, KIFC1, KLC2, KLF16,
KLHL17, KMT2B, KMT2D, LARP1, LASP1, LDB1, LENG8, LMNB2, LONP1, LRFN4, LZTR1, LZTS2, MAN2A2, MAZ, MCM3AP, MDC1, MED12, MED15, MEN1, MGAT4B, MINK1, MLLT1, MOGS, MTA1, MTA2,
MYBBP1A, NACC1, NCOR2, NDOR1, NELFB, NEURL4, NOC2L, NOP9, NUCB1, NUMA1, NUP188, NUP210, NUP214, P4HB, PABPC4, PBX2, PCNX3, PES1, PHF19, PI4KA, PIEZO1, PIK3R2, PKM, PKN1, PKN3,
PLEKHM2, POLRMT, POM121, POM121C, PPIL2, PPP1R12C, PPP1R9B, PPP6R1, PRAME, PRKACA, PRKCSH, PRPF19, PRPF8, PRR12, PRRC2B, PSMD3, PTBP1, PTGES2, PTPA, PTPN23, RAB1B, RAB35, RAB5C, RABL6, RAD23B,
RAI1, RAVER1, RECQL4, REPIN1, REXO1, RHOT2, RNF40, RPL23AP42, RPL28, RPS6KA4, RPTOR, RUSF1, SART1, SBF1, SCAF1, SCAP, SCRIB, SCYL1, SDF4, SEC16A, SEC24C, SENP3, SEPTIN9, SETD1A, SF1,
SF3A1, SF3A2, SF3B2, SH3BP5L, SH3GLB2, SIN3B, SLC1A5, SLC2A4RG, SLC39A7, SLC4A2, SLC6A8, SMARCD2, SMG5, SMPD4, SNAPC4, SND1, SNRNP200, SNRNP70, SNRPA, SPINDOC, SRCAP, SREBF2, SRM, SRRM2, SRRT,
SSRP1, STRN4, SUPT5H, SUPT6H, SYMPK, SZRD1, TAF15, TAF6, TAOK2, TBC1D9B, TCF3, TELO2, TEX261, TMEM214, TMEM250, TMEM259, TMEM94, TMUB1, TNPO2, TOP3B, TRAF7, TRIM28, TTLL12, U2AF2, UBA1,
UBAP2L, UBE2M, UBQLN4, UBR4, UBTF, UPF1, USF2, USP19, USP5, VARS1, WDR5, WDTC1, WIZ, XAB2, YBX1, YKT6, ZBTB12, ZC3H7B, ZDHHC8, ZNF512B, ZNF598, ZNF768, ZNF777, ZNF865

Gene set: CIZ1 human tf ARCHS4 coexpression
